positive regulation of epithelial cell proliferation involved in wound healing
Gallus gallus, Gene Ontology annotations

Any process that activates or increases the rate or extent of epithelial cell proliferation, contributing to the restoration of integrity to a damaged tissue following an injury.

Identifier: GO:0060054
Parent terms: is a positive regulation of epithelial cell proliferation; part of wound healing
Aspect: biological process
Evidence codes: IEA electronic annotation

Genes annotated directly (1):
- FZD7 (frizzled class receptor 7): involved in, IEA
